GO term: ribonuclease inhibitor activity
Species: Arabidopsis thaliana
Database: Gene Ontology annotations
Description: Binds to and stops, prevents or reduces the activity of ribonuclease.
Identifier: GO:0008428
Synonyms: RNA nuclease inhibitor activity
Parent terms: is a nuclease inhibitor activity
Aspect: molecular function
Evidence codes: IDA direct assay; IEA electronic annotation

Genes annotated directly (4):
- AT5G56260 (Ribonuclease E inhibitor RraA/Dimethylmenaquinone methyltransferase): enables, IEA
- HCF107 (high chlorophyll fluorescent 107): enables, IDA PMID:22451905
- AT5G16450 (Ribonuclease E inhibitor RraA/Dimethylmenaquinone methyltransferase): enables, IEA
- AT3G02770 (Ribonuclease E inhibitor RraA/Dimethylmenaquinone methyltransferase): enables, IEA
